Organism: Homo sapiens
Source: miEAA, miRPathDB GO Biological process mature

microRNAs (2):
hsa-miR-34c-5p hsa-miR-449a

microRNA set: cellular response to leucine
